# actin cytoskeleton organization

Organism: Rattus norvegicus
Source: Gene Ontology annotations
Aspect: biological process
Further genes annotated only to more specific terms: 302
Evidence codes: IBA biological aspect of ancestor; IDA direct assay; IEA electronic annotation; IGI genetic interaction; IMP mutant phenotype; ISO sequence orthology; ISS sequence or structural similarity; NAS non-traceable author statement; TAS traceable author statement

A process that is carried out at the cellular level which results in the assembly, arrangement of constituent parts, or disassembly of cytoskeletal structures comprising actin filaments and their associated proteins.

Genes annotated directly (43):
- Rasa1 (RAS p21 protein activator 1): involved in, NAS PMID:8344248
- Ssx2ip (SSX family member 2 interacting protein): involved in, NAS PMID:12446711
- Pdgfa (platelet derived growth factor subunit A): acts upstream of or within, ISO | involved in, ISS
- Klhl17 (kelch-like family member 17): involved in, IDA PMID:16054660
- Atxn3 (ataxin 3): acts upstream of or within, ISO | involved in, ISS
- Mink1 (misshapen-like kinase 1): involved in, IBA; ISO
- Capzb (capping actin protein of muscle Z-line subunit beta): involved in, IEA; IBA
- Shc1 (SHC adaptor protein 1): acts upstream of or within, ISO | involved in, IMP PMID:15262993
- Cttn (cortactin): involved in, IMP PMID:18768925
- Rhoa (ras homolog family member A): acts upstream of or within, ISO | involved in, TAS PMID:12782387; ISS; ISO
- Thsd7a (thrombospondin type 1 domain containing 7A): involved in, IBA; ISO
- Wipf1 (WAS/WASL interacting protein family, member 1): involved in, IMP PMID:11687573
- Tesk2 (testis associated actin remodelling kinase 2): involved in, IMP PMID:11418599; IBA
- Wasf3 (WASP family member 3): involved in, IEA; IBA
- Spta1 (spectrin, alpha, erythrocytic 1): acts upstream of or within, ISO | involved in, IBA; IEA
- Pak1 (p21 (RAC1) activated kinase 1): acts upstream of or within, ISO | involved in, ISS; IEA; ISO
- Plek2 (pleckstrin 2): acts upstream of or within, ISO | involved in, IBA; IEA; ISO
- Mrtfa (myocardin related transcription factor A): acts upstream of or within, ISO | involved in, ISO
- Rac2 (Rac family small GTPase 2): acts upstream of or within, ISO | involved in, IDA PMID:10350213
- Pdlim1 (PDZ and LIM domain 1): involved in, IMP PMID:22659164; IBA
- Cdc42bpa (CDC42 binding protein kinase alpha): involved in, IDA PMID:9418861; ISO
- Pdlim4 (PDZ and LIM domain 4): involved in, IDA PMID:14729062; IBA; ISO
- Wasf1 (WASP family member 1): involved in, IEA; ISS; IBA; ISO
- Micall2 (MICAL-like 2): involved in, ISS; IBA; ISO
- Diaph3 (diaphanous-related formin 3): acts upstream of or within, ISO | involved in, IEA; ISS; ISO
- Diaph1 (diaphanous-related formin 1): acts upstream of or within, ISO | involved in, IEA; ISS; ISO
- Trpv4 (transient receptor potential cation channel, subfamily V, member 4): involved in, IDA PMID:20657843
- Itpka (inositol-trisphosphate 3-kinase A): acts upstream of or within, IGI with UniProtKB:P63000 PMID:19890013; IMP PMID:19890013
- Hmgb1 (high mobility group box 1): involved in, IDA PMID:11257120
- Plek (pleckstrin): involved in, IBA; IEA; ISO
- Rac1 (Rac family small GTPase 1): acts upstream of or within, ISO | involved in, IDA PMID:10350213
- Sptbn1 (spectrin, beta, non-erythrocytic 1): involved in, IBA; IEA; ISO
- Cdc42bpb (CDC42 binding protein kinase beta): involved in, IMP PMID:9418861; ISS
- Sptb (spectrin, beta, erythrocytic): involved in, IBA; IEA
- Sipa1l1 (signal-induced proliferation-associated 1 like 1): involved in, IDA PMID:11502259; IBA
- Parvb (parvin, beta): involved in, IEA; IBA; ISO
- Nf1 (neurofibromin 1): acts upstream of or within, ISO | involved in, ISS
- Cap2 (cyclase associated actin cytoskeleton regulatory protein 2): involved in, TAS PMID:11209926; IEA
- Bcar1 (BCAR1 scaffold protein, Cas family member): involved in, IMP PMID:12011056
- Ssh1 (slingshot protein phosphatase 1): involved in, IBA; IEA; ISO
- Tmsb10 (thymosin, beta 10): involved in, TAS PMID:1744129
- Parva (parvin, alpha): involved in, IDA PMID:11931650; IEA; IBA
- Arf6 (ARF GTPase 6): involved in, TAS PMID:11950936

Genes annotated directly: involved in, IEA (24):
- Daam1 (dishevelled associated activator of morphogenesis 1)
- Dock2 (dedicator of cytokinesis 2)
- Fmnl2 (formin-like 2)
- Ppp1r9a (protein phosphatase 1, regulatory subunit 9A)
- ENSRNOG00000068258
- Flnc (filamin C)
- Xirp1 (xin actin-binding repeat containing 1)
- Parvg (parvin, gamma)
- Diaph2 (diaphanous-related formin 2)
- Fmnl1 (formin-like 1)
- Pfn3 (profilin 3)
- Fhod3 (formin homology 2 domain containing 3)
- Ppp1r9b (protein phosphatase 1, regulatory subunit 9B)
- Grid2ip (Grid2 interacting protein)
- Fhod1 (formin homology 2 domain containing 1)
- Inf2 (inverted formin 2)
- Fhdc1 (FH2 domain containing 1)
- Pacsin2 (protein kinase C and casein kinase substrate in neurons 2)
- Rhoq (ras homolog family member Q)
- Mk1 (Mk1 protein)
- Fmn1 (formin 1)
- Xirp2 (xin actin-binding repeat containing 2)
- LOC102551431 (profilin-2-like)
- Daam2 (dishevelled associated activator of morphogenesis 2)

Genes annotated directly: involved in, IBA (38):
Micall1 Smtnl2 Limk2 Actn3 Sptbn4 4933400A11Rik Sptbn2 Stard13 Acap1 Tesk1 Capza2 Pdlim2 Pdlim5 Arhgef10 Ssh3 Capza3 Actn1 Capza1 Limk1 Mical2 Sptan1 Thsd7b Ehbp1 Prickle4 Actn4
Specc1 Arhgef10l Sptbn5 Pdlim3 Lix1 Phactr3 Acap2 Phactr2 Amotl1 Smtn Mical1 Amotl2 Ehbp1l1

Genes annotated directly: involved in, ISO (28):
Add1, Add2, Antxr1, Auts2, Brsk2, Cdc42, Cdc42ep2, Coro1b, Elmo1, Ezr, Fgf7, Foxj1, Fscn1, Gsn, Kank1, Kit, Nf2, Pdcl3, Pip5k1a, Pkp3, Plec, Rap2a, S1pr2, Ssh2, Taok2,
Tbck, Tjp1, Tyrobp

Genes annotated directly: acts upstream of or within, ISO (42):
- Abr (ABR activator of RhoGEF and GTPase)
- Actr2 (actin related protein 2)
- Agap2 (ArfGAP with GTPase domain, ankyrin repeat and PH domain 2)
- Arhgap8 (Rho GTPase activating protein 8)
- Arhgef18 (Rho/Rac guanine nucleotide exchange factor 18)
- Arhgef5 (Rho guanine nucleotide exchange factor 5)
- Bcl6 (BCL6, transcription repressor)
- Bcr (BCR activator of RhoGEF and GTPase)
- Brk1 (BRICK1 subunit of SCAR/WAVE actin nucleating complex)
- Cdh1 (cadherin 1)
- Cln3 (CLN3 lysosomal/endosomal transmembrane protein, battenin)
- Cobl (cordon-bleu WH2 repeat protein)
- Dnajb6 (DnaJ heat shock protein family (Hsp40) member B6)
- Enah (ENAH, actin regulator)
- Epb41l5 (erythrocyte membrane protein band 4.1 like 5)
- Eps8 (EGFR pathway substrate 8, signaling adaptor)
- Fhl3 (four and a half LIM domains 3)
- Grb2 (growth factor receptor bound protein 2)
- Kras (KRAS proto-oncogene, GTPase)
- Lpin1 (lipin 1)
- Mob2 (MOB kinase activator 2)
- Mrtfb (myocardin related transcription factor B)
- Myh10 (myosin heavy chain 10)
- Nherf1 (NHERF family PDZ scaffold protein 1)
- Nisch (nischarin)
- Pafah1b1 (platelet-activating factor acetylhydrolase 1b, regulatory subunit 1)
- Pdgfb (platelet derived growth factor subunit B)
- Pfdn1 (prefoldin subunit 1)
- Pi4ka (phosphatidylinositol 4-kinase alpha)
- Pmp22 (peripheral myelin protein 22)
- Ran (RAN, member RAS oncogene family)
- Rflnb (refilin B)
- Rhog (ras homolog family member G)
- Rhou (ras homolog family member U)
- S100a9 (S100 calcium binding protein A9)
- Septin9 (septin 9)
- Sh2b2 (SH2B adaptor protein 2)
- Shroom3 (shroom family member 3)
- Syde1 (synapse defective Rho GTPase activating protein 1)
- Tmod3 (tropomodulin 3)
- Vasp (vasodilator-stimulated phosphoprotein)
- Wdr1 (WD repeat domain 1)

Genes annotated directly: involved in, ISS; ISO (9):
Anxa1 Asb2 Atp2c1 Cxadr Dtnbp1 Mkln1 Myh9 Nuak2 Phactr1

Genes annotated directly: involved in, IEA; ISO (25):
- Abl1 (ABL proto-oncogene 1, non-receptor tyrosine kinase)
- Arfip2 (ARF interacting protein 2)
- Cldn19 (claudin 19)
- Cldn3 (claudin 3)
- Coro1a (coronin 1A)
- Dmtn (dematin actin binding protein)
- Farp2 (FERM, ARH/RhoGEF and pleckstrin domain protein 2)
- Fgd1 (FYVE, RhoGEF and PH domain containing 1)
- Fgf10 (fibroblast growth factor 10)
- Fmn2 (formin 2)
- Fmnl3 (formin-like 3)
- Gas2l3 (growth arrest-specific 2 like 3)
- Hmcn1 (hemicentin 1)
- Nphs2 (NPHS2 stomatin family member, podocin)
- Pfn1 (profilin 1)
- Pfn2 (profilin 2)
- Phactr4 (phosphatase and actin regulator 4)
- Pik3ca (phosphatidylinositol-4,5-bisphosphate 3-kinase, catalytic subunit alpha)
- Pof1b (POF1B, actin binding protein)
- Ptk7 (protein tyrosine kinase 7)
- Rac3 (Rac family small GTPase 3)
- Rictor (RPTOR independent companion of MTOR, complex 2)
- Spire1 (spire-type actin nucleation factor 1)
- Spire2 (spire-type actin nucleation factor 2)
- Tnik (TRAF2 and NCK interacting kinase)

Genes annotated directly: involved in, ISS; IEA; ISO (6):
Abra, Crk, Fer, Insrr, Ptpn1, S1pr1

Genes annotated directly: acts upstream of or within, ISO | involved in, IEA (5):
- Cap1 (cyclase associated actin cytoskeleton regulatory protein 1)
- Flnb (filamin B)
- Palld (palladin, cytoskeletal associated protein)
- Wasf2 (WASP family member 2)
- Wasl (WASP like actin nucleation promoting factor)

Genes annotated directly: acts upstream of or within, ISO | involved in, IBA (7):
Amot, Arhgef17, Dlc1, Lix1l, Ophn1, Pdlim7, Specc1l

Genes annotated directly: acts upstream of or within, ISO | involved in, IEA; ISO (6):
Rock1, Flna, Rhoj, Rock2, Abl2, Srf

Shown not to apply (1):
- Smap1 (small ArfGAP 1): acts upstream of or within, ISO

Identifier: GO:0030036
Synonyms: actin cytoskeleton organisation
Parent terms: is a cytoskeleton organization; is a actin filament-based process
Child terms with annotated genes: actin filament organization (273); actin modification (1); cortical actin cytoskeleton organization (39); establishment or maintenance of actin cytoskeleton polarity (5); actomyosin structure organization (112); myosin filament organization (5); postsynaptic actin cytoskeleton organization (30); presynaptic actin cytoskeleton organization (7)
